Organism: Homo sapiens
Source: GenCC gene-disease validity submissions

Genes (1):
- BRAT1 (BRCA1 associated ATM activator 1): definitive (autosomal recessive, Ambry Genetics); definitive (autosomal recessive, ClinGen) PMID:22279524 PMID:25131622; strong (autosomal recessive, PanelApp Australia) PMID:22279524 PMID:23035047

Disease: neurodevelopmental disorder with cerebellar atrophy and with or without seizures
Identifier: MONDO:0020841
